Organism: Drosophila melanogaster
Source: Alliance of Genome Resources curated wild-type expression

Genes expressed here (1):
- Fas2 (Fasciclin 2): (embryonic stage 16, immunohistochemistry) PMID:15385159

Structure: nervus corporis cardiaci I
Nerve bundle that carries axons of neurosecretory neurons of the pars intercerebralis to the corpus cardiacum (de Velasco et al., 2007; Hartenstein, 2006).
Identifier: FBbt:00001721
Synonyms: NccI
Parent terms: is a nervus corporis cardiaci
